Set: Dermatophytosis of nail
Species: Homo sapiens
Database: Enrichr library PheWeb 2019
Set type: genes mapped to variants associated with a trait
Resource: http://pheweb.sph.umich.edu/

Genes (35):
RFT1 PIRT HPS1 CALN1 PLCL2 ZNF789 HMHB1 TMEFF2 PTCD1 EBF1 GS1-259H13.10 TMEM248 SLC8A1 APC ELN RABGEF1 SLC44A3 TMEM114 CYP3A5 ATP5MF-PTCD1 ATP5MF ROBO2 SNTB1 KCNH7 CPSF4
ZBED8L ZKSCAN5 VPS50 ID2 ENOX1 KPNA7 CRIM1 KCTD7 APPBP2 OR5J2
